GO term: positive regulation of endocytosis
Species: Macaca mulatta
Database: Gene Ontology annotations
Description: Any process that activates or increases the frequency, rate or extent of endocytosis.
Identifier: GO:0045807
Synonyms: up regulation of endocytosis; up-regulation of endocytosis; upregulation of endocytosis
Parent terms: is a regulation of endocytosis; is a positive regulation of transport; is a positive regulation of cellular component organization
Regulates: positively regulates endocytosis
Child terms with annotated genes: positive regulation of receptor-mediated endocytosis (39); positive regulation of pinocytosis (7); positive regulation of phagocytosis (55); positive regulation of synaptic vesicle endocytosis (1); positive regulation of ubiquitin-dependent endocytosis (2); positive regulation of caveolin-mediated endocytosis (1)
Aspect: biological process
Evidence codes: IBA biological aspect of ancestor; IEA electronic annotation

Genes annotated directly (2):
- FLOT1 (flotillin 1): involved in, IEA; IBA
- DAB2 (DAB adaptor protein 2): involved in, IBA; IEA

Genes annotated directly: involved in, IEA (9):
- LRP1 (LDL receptor related protein 1)
- SMPD1 (sphingomyelin phosphodiesterase 1)
- DLL1 (delta like canonical Notch ligand 1)
- CD14 (CD14 molecule)
- CALY (calcyon neuron specific vesicular protein)
- SNCA (synuclein alpha)
- CLIP3 (CAP-Gly domain containing linker protein 3)
- APOE (apolipoprotein E)
- TFR2 (transferrin receptor 2)

Further genes annotated to more specific terms (100):
AHI1, AHSG, ALLC, ANGPT1, ANKFY1, ANO6, ANXA2, APLNR, APOA1, APOA2, APPL1, APPL2, ARRB1, ARRB2, ATAD1, AXL, AZU1, B2M, BICD1, C3, C4B, CALR, CAMK1D, CBL, CCR7,
CD47, CD5L, CD63, CDC42, CLEC7A, CLN3, CLU, COLEC10, COLEC11, CYBA, DGKD, DOCK2, EGF, F2RL1, FCGR1A, FCGR2A, FCN3, FMR1, FPR2, GAS6, GREM1, HFE, HIP1, IL15, IL15RA,
IL2RB, IL2RG, INSR, LDLRAP1, LMAN2, LOC701715, LOC712405, LOC714514, LOC715912, LOC716034, LOC721200, LOC723314, LYAR, MAGI2, MBL1, MBL2, MERTK, MYO18A, NCKAP1L, NLGN1, NTF3, PCSK9, PICK1, PLCG2, PPT1,
PRKACA, PTPRC, PYCARD, RAB21, RAB31, SELE, SERPINE1, SFRP4, SFTPA1, SFTPD, SIRPA, SOD1, STAP1, STAT3, SYK, TBC1D5, TF, TREM2, TSG101, TUB, TULP1, VEGFA, VPS28, VTN, WNT3A
